# muscle cell projection membrane

Organism: Canis lupus familiaris
Source: Gene Ontology annotations
Aspect: cellular component
Evidence codes: IBA biological aspect of ancestor; IEA electronic annotation

The portion of the plasma membrane surrounding a muscle cell projection.

Genes annotated directly (2):
- ARPC1A (actin related protein 2/3 complex subunit 1A): located in, IEA
- PLEKHO1 (pleckstrin homology domain containing O1): is active in, IBA | located in, IEA

Identifier: GO:0036195
Parent terms: is a cell projection membrane; part of muscle cell projection
